# venous thrombosis

Organism: Homo sapiens
Source: Harmonizome dataset GWASdb SNP-Phenotype Associations
Set type: phenotype
Association: gene-phenotype associations by manual GWAS curation
Measurement: genetic association by data aggregation from genome-wide association and other genetic association studies

Formation of a blood clot (thrombus) inside a vein, causing the obstruction of blood flow. (Human Phenotype Ontology, HP_0004936)

Genes (62):
F7 ABO F10 SURF4 F5 HNF4A PROCR GCKR BLZF1 NME7 VWF CACFD1 ADAMTS13 F11 FGG FGA SURF2 C4BPB APOA5 CYP4V2 ZPR1 PRKCQ KLKB1 BUD13 LOC339166
EPB41L4A F2 ASIC2 PCDH9 OTUD7A STAB2 SUSD1 GRIN2B SELP NOTCH4 ANKRD6 CDH2 CCDC181 VAV2 TSPAN15 ANO5 AK4 ESR1 ZC3H3 DBH YEATS4 NRG1 FAM228A ARHGEF28 PLXNA4
EFEMP1 DLC1 CHRM3 PCMTD1 PAPPA2 SMIM23 FGF14 DNAI3 MGLL FBXO15 RSAD2 NAALADL2

Link: http://jjwanglab.org/gwasdb/gwasdb2/gwasdb2/go_trait/HP:0004936
